microRNA set: transmembrane transport (GO:0055085)
Species: Homo sapiens
Database: miEAA, GO Annotations indirect mature

microRNAs (944):
hsa-let-7a-2-3p, hsa-let-7a-3p, hsa-let-7a-5p, hsa-let-7b-3p, hsa-let-7b-5p, hsa-let-7c-3p, hsa-let-7c-5p, hsa-let-7d-5p, hsa-let-7e-5p, hsa-let-7f-1-3p, hsa-let-7f-5p, hsa-let-7g-3p, hsa-let-7g-5p, hsa-let-7i-5p, hsa-miR-1-3p, hsa-miR-100-3p, hsa-miR-101-3p, hsa-miR-105-5p, hsa-miR-106a-5p, hsa-miR-106b-5p, hsa-miR-10a-5p, hsa-miR-10b-5p, hsa-miR-1182, hsa-miR-1184, hsa-miR-1197,
hsa-miR-1199-3p, hsa-miR-1202, hsa-miR-1205, hsa-miR-1207-5p, hsa-miR-122-5p, hsa-miR-1224-3p, hsa-miR-1226-3p, hsa-miR-1226-5p, hsa-miR-1227-3p, hsa-miR-1228-3p, hsa-miR-1229-3p, hsa-miR-1236-3p, hsa-miR-1238-5p, hsa-miR-124-3p, hsa-miR-1244, hsa-miR-1245b-5p, hsa-miR-1247-3p, hsa-miR-1250-3p, hsa-miR-1253, hsa-miR-1255a, hsa-miR-1255b-5p, hsa-miR-1257, hsa-miR-125a-5p, hsa-miR-125b-5p, hsa-miR-1262,
hsa-miR-1263, hsa-miR-1264, hsa-miR-1266-3p, hsa-miR-1267, hsa-miR-1273h-3p, hsa-miR-1273h-5p, hsa-miR-1275, hsa-miR-1277-5p, hsa-miR-128-3p, hsa-miR-1281, hsa-miR-1283, hsa-miR-1288-5p, hsa-miR-1289, hsa-miR-129-5p, hsa-miR-1291, hsa-miR-1292-3p, hsa-miR-1295a, hsa-miR-1296-3p, hsa-miR-1297, hsa-miR-1301-3p, hsa-miR-1304-3p, hsa-miR-1304-5p, hsa-miR-1306-5p, hsa-miR-1307-3p, hsa-miR-130a-3p,
hsa-miR-130b-3p, hsa-miR-130b-5p, hsa-miR-132-3p, hsa-miR-1323, hsa-miR-134-5p, hsa-miR-1343-3p, hsa-miR-1343-5p, hsa-miR-135a-5p, hsa-miR-135b-3p, hsa-miR-135b-5p, hsa-miR-136-5p, hsa-miR-138-1-3p, hsa-miR-138-2-3p, hsa-miR-140-3p, hsa-miR-141-5p, hsa-miR-142-3p, hsa-miR-143-3p, hsa-miR-143-5p, hsa-miR-144-3p, hsa-miR-145-5p, hsa-miR-1468-3p, hsa-miR-1470, hsa-miR-148b-3p, hsa-miR-149-3p, hsa-miR-149-5p,
hsa-miR-150-3p, hsa-miR-150-5p, hsa-miR-151a-5p, hsa-miR-153-3p, hsa-miR-153-5p, hsa-miR-1538, hsa-miR-155-5p, hsa-miR-1587, hsa-miR-15a-5p, hsa-miR-15b-3p, hsa-miR-15b-5p, hsa-miR-16-2-3p, hsa-miR-16-5p, hsa-miR-17-3p, hsa-miR-17-5p, hsa-miR-181a-2-3p, hsa-miR-181a-5p, hsa-miR-181b-2-3p, hsa-miR-181b-3p, hsa-miR-181b-5p, hsa-miR-181c-5p, hsa-miR-181d-3p, hsa-miR-181d-5p, hsa-miR-1825, hsa-miR-1827,
hsa-miR-183-5p, hsa-miR-185-3p, hsa-miR-185-5p, hsa-miR-186-3p, hsa-miR-186-5p, hsa-miR-187-5p, hsa-miR-188-5p, hsa-miR-18a-3p, hsa-miR-1908-3p, hsa-miR-1908-5p, hsa-miR-1909-3p, hsa-miR-1909-5p, hsa-miR-1910-3p, hsa-miR-1914-3p, hsa-miR-1914-5p, hsa-miR-1915-3p, hsa-miR-192-3p, hsa-miR-192-5p, hsa-miR-193a-3p, hsa-miR-193b-3p, hsa-miR-193b-5p, hsa-miR-194-3p, hsa-miR-195-3p, hsa-miR-195-5p, hsa-miR-197-3p,
hsa-miR-1976, hsa-miR-199a-5p, hsa-miR-199b-5p, hsa-miR-19a-3p, hsa-miR-19a-5p, hsa-miR-19b-1-5p, hsa-miR-19b-2-5p, hsa-miR-19b-3p, hsa-miR-202-3p, hsa-miR-203a-3p, hsa-miR-203b-3p, hsa-miR-204-5p, hsa-miR-208a-5p, hsa-miR-208b-5p, hsa-miR-20a-3p, hsa-miR-20a-5p, hsa-miR-20b-5p, hsa-miR-21-5p, hsa-miR-210-3p, hsa-miR-211-5p, hsa-miR-212-3p, hsa-miR-212-5p, hsa-miR-214-3p, hsa-miR-215-5p, hsa-miR-216a-5p,
hsa-miR-216b-5p, hsa-miR-217-5p, hsa-miR-218-1-3p, hsa-miR-218-5p, hsa-miR-219b-3p, hsa-miR-221-3p, hsa-miR-222-3p, hsa-miR-223-3p, hsa-miR-224-5p, hsa-miR-2276-5p, hsa-miR-23a-5p, hsa-miR-23b-3p, hsa-miR-23b-5p, hsa-miR-24-3p, hsa-miR-2467-3p, hsa-miR-25-3p, hsa-miR-25-5p, hsa-miR-2681-5p, hsa-miR-2682-5p, hsa-miR-26a-5p, hsa-miR-26b-3p, hsa-miR-26b-5p, hsa-miR-27b-5p, hsa-miR-298, hsa-miR-300,
hsa-miR-301a-3p, hsa-miR-301b-3p, hsa-miR-302a-3p, hsa-miR-302b-3p, hsa-miR-302b-5p, hsa-miR-302c-3p, hsa-miR-302d-3p, hsa-miR-302d-5p, hsa-miR-302e, hsa-miR-302f, hsa-miR-3074-5p, hsa-miR-30a-3p, hsa-miR-30a-5p, hsa-miR-30b-3p, hsa-miR-30b-5p, hsa-miR-30c-1-3p, hsa-miR-30c-2-3p, hsa-miR-30c-5p, hsa-miR-30d-3p, hsa-miR-30d-5p, hsa-miR-30e-3p, hsa-miR-30e-5p, hsa-miR-31-5p, hsa-miR-3116, hsa-miR-3122,
hsa-miR-3123, hsa-miR-3124-3p, hsa-miR-3125, hsa-miR-3127-3p, hsa-miR-3129-3p, hsa-miR-3133, hsa-miR-3135b, hsa-miR-3140-5p, hsa-miR-3142, hsa-miR-3144-5p, hsa-miR-3145-5p, hsa-miR-3148, hsa-miR-3149, hsa-miR-3150a-3p, hsa-miR-3150b-3p, hsa-miR-3156-5p, hsa-miR-3157-5p, hsa-miR-3158-5p, hsa-miR-3160-3p, hsa-miR-3163, hsa-miR-3166, hsa-miR-3167, hsa-miR-3175, hsa-miR-3178, hsa-miR-3179,
hsa-miR-3180-5p, hsa-miR-3182, hsa-miR-3183, hsa-miR-3184-5p, hsa-miR-3185, hsa-miR-3187-3p, hsa-miR-3189-3p, hsa-miR-3190-5p, hsa-miR-3191-5p, hsa-miR-3192-5p, hsa-miR-3197, hsa-miR-3198, hsa-miR-3199, hsa-miR-32-5p, hsa-miR-3202, hsa-miR-320a-3p, hsa-miR-320b, hsa-miR-320c, hsa-miR-320d, hsa-miR-320e, hsa-miR-323b-3p, hsa-miR-324-5p, hsa-miR-326, hsa-miR-328-3p, hsa-miR-329-3p,
hsa-miR-330-3p, hsa-miR-330-5p, hsa-miR-335-5p, hsa-miR-339-5p, hsa-miR-33a-5p, hsa-miR-33b-5p, hsa-miR-340-5p, hsa-miR-342-3p, hsa-miR-345-3p, hsa-miR-345-5p, hsa-miR-346, hsa-miR-34a-5p, hsa-miR-34b-3p, hsa-miR-34b-5p, hsa-miR-34c-5p, hsa-miR-3606-3p, hsa-miR-3609, hsa-miR-361-3p, hsa-miR-3612, hsa-miR-3613-3p, hsa-miR-3614-5p, hsa-miR-3616-3p, hsa-miR-3619-5p, hsa-miR-362-3p, hsa-miR-3620-5p,
hsa-miR-3622a-3p, hsa-miR-3622b-3p, hsa-miR-363-3p, hsa-miR-3646, hsa-miR-3652, hsa-miR-3659, hsa-miR-365a-5p, hsa-miR-365b-5p, hsa-miR-3663-5p, hsa-miR-3664-5p, hsa-miR-3665, hsa-miR-3666, hsa-miR-3668, hsa-miR-367-3p, hsa-miR-367-5p, hsa-miR-3671, hsa-miR-3672, hsa-miR-3674, hsa-miR-3675-3p, hsa-miR-3680-3p, hsa-miR-3682-5p, hsa-miR-3686, hsa-miR-3689a-3p, hsa-miR-3689b-3p, hsa-miR-3689c,
hsa-miR-3689d, hsa-miR-369-3p, hsa-miR-3690, hsa-miR-371a-5p, hsa-miR-371b-5p, hsa-miR-372-3p, hsa-miR-372-5p, hsa-miR-373-3p, hsa-miR-373-5p, hsa-miR-374a-5p, hsa-miR-374b-5p, hsa-miR-377-5p, hsa-miR-378a-5p, hsa-miR-381-3p, hsa-miR-383-3p, hsa-miR-384, hsa-miR-3913-5p, hsa-miR-3916, hsa-miR-3919, hsa-miR-3924, hsa-miR-3926, hsa-miR-3929, hsa-miR-3941, hsa-miR-3942-3p, hsa-miR-3944-5p,
hsa-miR-3960, hsa-miR-3972, hsa-miR-3978, hsa-miR-411-5p, hsa-miR-421, hsa-miR-423-3p, hsa-miR-423-5p, hsa-miR-424-5p, hsa-miR-4252, hsa-miR-4254, hsa-miR-4257, hsa-miR-4262, hsa-miR-4266, hsa-miR-4270, hsa-miR-4272, hsa-miR-4279, hsa-miR-4283, hsa-miR-4284, hsa-miR-4290, hsa-miR-4291, hsa-miR-4292, hsa-miR-4294, hsa-miR-4295, hsa-miR-4299, hsa-miR-4300,
hsa-miR-4305, hsa-miR-4306, hsa-miR-4307, hsa-miR-4308, hsa-miR-4309, hsa-miR-4311, hsa-miR-4314, hsa-miR-4319, hsa-miR-4323, hsa-miR-4325, hsa-miR-4326, hsa-miR-4327, hsa-miR-4328, hsa-miR-433-3p, hsa-miR-4418, hsa-miR-4420, hsa-miR-4423-5p, hsa-miR-4428, hsa-miR-4429, hsa-miR-4430, hsa-miR-4433a-3p, hsa-miR-4433b-3p, hsa-miR-4434, hsa-miR-4435, hsa-miR-4436a,
hsa-miR-4436b-3p, hsa-miR-4438, hsa-miR-4441, hsa-miR-4446-5p, hsa-miR-4447, hsa-miR-4453, hsa-miR-4454, hsa-miR-4456, hsa-miR-4458, hsa-miR-4463, hsa-miR-4464, hsa-miR-4465, hsa-miR-4466, hsa-miR-4467, hsa-miR-4468, hsa-miR-4472, hsa-miR-4478, hsa-miR-448, hsa-miR-4480, hsa-miR-4481, hsa-miR-4485-5p, hsa-miR-4487, hsa-miR-4492, hsa-miR-4495, hsa-miR-4496,
hsa-miR-4498, hsa-miR-4499, hsa-miR-449a, hsa-miR-449b-3p, hsa-miR-449b-5p, hsa-miR-449c-5p, hsa-miR-4500, hsa-miR-4506, hsa-miR-450a-1-3p, hsa-miR-450b-5p, hsa-miR-4511, hsa-miR-4516, hsa-miR-451a, hsa-miR-4524a-3p, hsa-miR-4524b-3p, hsa-miR-4525, hsa-miR-4530, hsa-miR-4531, hsa-miR-4533, hsa-miR-4534, hsa-miR-4537, hsa-miR-4538, hsa-miR-4539, hsa-miR-454-3p, hsa-miR-455-3p,
hsa-miR-4632-5p, hsa-miR-4635, hsa-miR-4638-5p, hsa-miR-4640-5p, hsa-miR-4644, hsa-miR-4645-5p, hsa-miR-4649-3p, hsa-miR-4652-3p, hsa-miR-4655-5p, hsa-miR-4656, hsa-miR-4658, hsa-miR-4659a-5p, hsa-miR-4659b-5p, hsa-miR-4660, hsa-miR-4662a-5p, hsa-miR-4665-5p, hsa-miR-4666a-3p, hsa-miR-4667-5p, hsa-miR-4668-3p, hsa-miR-4668-5p, hsa-miR-4671-3p, hsa-miR-4673, hsa-miR-4675, hsa-miR-4676-5p, hsa-miR-4680-5p,
hsa-miR-4684-5p, hsa-miR-4685-5p, hsa-miR-4687-3p, hsa-miR-4688, hsa-miR-4690-3p, hsa-miR-4691-3p, hsa-miR-4693-3p, hsa-miR-4695-5p, hsa-miR-4698, hsa-miR-4700-3p, hsa-miR-4700-5p, hsa-miR-4701-3p, hsa-miR-4701-5p, hsa-miR-4705, hsa-miR-4706, hsa-miR-4708-5p, hsa-miR-4710, hsa-miR-4713-5p, hsa-miR-4714-3p, hsa-miR-4715-3p, hsa-miR-4716-5p, hsa-miR-4719, hsa-miR-4722-3p, hsa-miR-4722-5p, hsa-miR-4723-3p,
hsa-miR-4723-5p, hsa-miR-4724-5p, hsa-miR-4726-5p, hsa-miR-4728-5p, hsa-miR-4730, hsa-miR-4731-5p, hsa-miR-4732-3p, hsa-miR-4735-5p, hsa-miR-4738-3p, hsa-miR-4739, hsa-miR-4741, hsa-miR-4742-3p, hsa-miR-4743-3p, hsa-miR-4745-3p, hsa-miR-4745-5p, hsa-miR-4747-5p, hsa-miR-4748, hsa-miR-4749-5p, hsa-miR-4753-3p, hsa-miR-4755-3p, hsa-miR-4755-5p, hsa-miR-4758-3p, hsa-miR-4758-5p, hsa-miR-4762-5p, hsa-miR-4763-3p,
hsa-miR-4766-5p, hsa-miR-4768-3p, hsa-miR-4768-5p, hsa-miR-4770, hsa-miR-4771, hsa-miR-4772-3p, hsa-miR-4773, hsa-miR-4775, hsa-miR-4776-3p, hsa-miR-4778-5p, hsa-miR-4779, hsa-miR-4781-3p, hsa-miR-4783-5p, hsa-miR-4784, hsa-miR-4786-5p, hsa-miR-4789-3p, hsa-miR-4793-3p, hsa-miR-4793-5p, hsa-miR-4794, hsa-miR-4796-3p, hsa-miR-4797-5p, hsa-miR-484, hsa-miR-485-5p, hsa-miR-486-3p, hsa-miR-487a-3p,
hsa-miR-490-3p, hsa-miR-491-3p, hsa-miR-491-5p, hsa-miR-493-5p, hsa-miR-494-3p, hsa-miR-495-3p, hsa-miR-497-3p, hsa-miR-497-5p, hsa-miR-498-5p, hsa-miR-4999-5p, hsa-miR-499b-5p, hsa-miR-5000-3p, hsa-miR-5001-3p, hsa-miR-5001-5p, hsa-miR-5006-3p, hsa-miR-5006-5p, hsa-miR-5008-5p, hsa-miR-500a-3p, hsa-miR-500b-3p, hsa-miR-5010-5p, hsa-miR-503-5p, hsa-miR-504-3p, hsa-miR-5047, hsa-miR-505-3p, hsa-miR-505-5p,
hsa-miR-507, hsa-miR-508-5p, hsa-miR-5087, hsa-miR-5088-5p, hsa-miR-5089-5p, hsa-miR-509-3-5p, hsa-miR-509-3p, hsa-miR-509-5p, hsa-miR-5091, hsa-miR-512-3p, hsa-miR-513a-3p, hsa-miR-513b-5p, hsa-miR-513c-3p, hsa-miR-514a-3p, hsa-miR-514a-5p, hsa-miR-514b-3p, hsa-miR-5186, hsa-miR-5187-5p, hsa-miR-518a-5p, hsa-miR-518c-5p, hsa-miR-5192, hsa-miR-5193, hsa-miR-5194, hsa-miR-5195-3p, hsa-miR-5196-3p,
hsa-miR-5196-5p, hsa-miR-5197-5p, hsa-miR-519a-3p, hsa-miR-519b-3p, hsa-miR-519c-3p, hsa-miR-519d-3p, hsa-miR-520a-3p, hsa-miR-520b-3p, hsa-miR-520c-3p, hsa-miR-520d-3p, hsa-miR-520d-5p, hsa-miR-520e-3p, hsa-miR-520g-3p, hsa-miR-520h, hsa-miR-522-5p, hsa-miR-524-5p, hsa-miR-526b-3p, hsa-miR-527, hsa-miR-541-3p, hsa-miR-544a, hsa-miR-545-5p, hsa-miR-548a-3p, hsa-miR-548ag, hsa-miR-548ah-5p, hsa-miR-548ai,
hsa-miR-548aj-5p, hsa-miR-548an, hsa-miR-548ar-3p, hsa-miR-548aw, hsa-miR-548az-3p, hsa-miR-548ba, hsa-miR-548c-3p, hsa-miR-548e-3p, hsa-miR-548e-5p, hsa-miR-548f-3p, hsa-miR-548f-5p, hsa-miR-548g-5p, hsa-miR-548l, hsa-miR-548o-3p, hsa-miR-548q, hsa-miR-548s, hsa-miR-548v, hsa-miR-548x-5p, hsa-miR-551b-5p, hsa-miR-552-3p, hsa-miR-557, hsa-miR-5571-3p, hsa-miR-5571-5p, hsa-miR-558, hsa-miR-5582-3p,
hsa-miR-5583-5p, hsa-miR-5585-3p, hsa-miR-5589-3p, hsa-miR-5589-5p, hsa-miR-5590-5p, hsa-miR-5591-5p, hsa-miR-561-3p, hsa-miR-5683, hsa-miR-5685, hsa-miR-5692a, hsa-miR-5692b, hsa-miR-5692c, hsa-miR-5695, hsa-miR-5697, hsa-miR-5698, hsa-miR-570-3p, hsa-miR-570-5p, hsa-miR-5703, hsa-miR-5704, hsa-miR-5739, hsa-miR-574-5p, hsa-miR-576-3p, hsa-miR-576-5p, hsa-miR-580-3p, hsa-miR-580-5p,
hsa-miR-587, hsa-miR-588, hsa-miR-590-3p, hsa-miR-590-5p, hsa-miR-603, hsa-miR-605-5p, hsa-miR-607, hsa-miR-6080, hsa-miR-6081, hsa-miR-6086, hsa-miR-6088, hsa-miR-6089, hsa-miR-610, hsa-miR-6124, hsa-miR-6126, hsa-miR-6131, hsa-miR-6132, hsa-miR-6134, hsa-miR-615-3p, hsa-miR-615-5p, hsa-miR-616-5p, hsa-miR-6165, hsa-miR-618, hsa-miR-619-3p, hsa-miR-619-5p,
hsa-miR-623, hsa-miR-625-5p, hsa-miR-629-3p, hsa-miR-634, hsa-miR-637, hsa-miR-640, hsa-miR-642a-5p, hsa-miR-642b-5p, hsa-miR-6499-3p, hsa-miR-650, hsa-miR-6500-3p, hsa-miR-6501-3p, hsa-miR-6501-5p, hsa-miR-6504-3p, hsa-miR-6506-5p, hsa-miR-6508-3p, hsa-miR-651-3p, hsa-miR-651-5p, hsa-miR-6510-5p, hsa-miR-6511a-5p, hsa-miR-6512-3p, hsa-miR-6513-5p, hsa-miR-6514-5p, hsa-miR-6516-5p, hsa-miR-653-3p,
hsa-miR-653-5p, hsa-miR-654-5p, hsa-miR-657, hsa-miR-658, hsa-miR-660-3p, hsa-miR-661, hsa-miR-663a, hsa-miR-664a-5p, hsa-miR-664b-5p, hsa-miR-665, hsa-miR-670-5p, hsa-miR-6715b-3p, hsa-miR-6720-3p, hsa-miR-6720-5p, hsa-miR-6721-5p, hsa-miR-6722-3p, hsa-miR-6726-5p, hsa-miR-6727-3p, hsa-miR-6728-5p, hsa-miR-6731-5p, hsa-miR-6734-3p, hsa-miR-6734-5p, hsa-miR-6735-5p, hsa-miR-6736-3p, hsa-miR-6736-5p,
hsa-miR-6738-5p, hsa-miR-6741-3p, hsa-miR-6742-3p, hsa-miR-6743-5p, hsa-miR-6744-5p, hsa-miR-6747-3p, hsa-miR-6749-3p, hsa-miR-675-5p, hsa-miR-6754-5p, hsa-miR-6756-3p, hsa-miR-6757-5p, hsa-miR-6758-5p, hsa-miR-6763-5p, hsa-miR-6764-3p, hsa-miR-6764-5p, hsa-miR-6765-3p, hsa-miR-6765-5p, hsa-miR-6769a-5p, hsa-miR-6769b-3p, hsa-miR-6769b-5p, hsa-miR-6770-3p, hsa-miR-6771-3p, hsa-miR-6772-3p, hsa-miR-6776-5p, hsa-miR-6777-5p,
hsa-miR-6778-3p, hsa-miR-6779-5p, hsa-miR-6780a-3p, hsa-miR-6780a-5p, hsa-miR-6783-3p, hsa-miR-6784-5p, hsa-miR-6785-5p, hsa-miR-6787-3p, hsa-miR-6787-5p, hsa-miR-6788-5p, hsa-miR-6790-3p, hsa-miR-6790-5p, hsa-miR-6791-3p, hsa-miR-6791-5p, hsa-miR-6793-3p, hsa-miR-6795-3p, hsa-miR-6799-5p, hsa-miR-6805-5p, hsa-miR-6807-3p, hsa-miR-6807-5p, hsa-miR-6808-5p, hsa-miR-6809-3p, hsa-miR-6809-5p, hsa-miR-6812-3p, hsa-miR-6814-5p,
hsa-miR-6817-3p, hsa-miR-6819-3p, hsa-miR-6820-5p, hsa-miR-6821-3p, hsa-miR-6822-3p, hsa-miR-6823-5p, hsa-miR-6824-3p, hsa-miR-6825-5p, hsa-miR-6826-3p, hsa-miR-6826-5p, hsa-miR-6829-3p, hsa-miR-6829-5p, hsa-miR-6830-5p, hsa-miR-6832-3p, hsa-miR-6833-3p, hsa-miR-6834-5p, hsa-miR-6835-3p, hsa-miR-6836-3p, hsa-miR-6836-5p, hsa-miR-6837-5p, hsa-miR-6838-5p, hsa-miR-6840-3p, hsa-miR-6843-3p, hsa-miR-6844, hsa-miR-6845-3p,
hsa-miR-6846-5p, hsa-miR-6847-3p, hsa-miR-6847-5p, hsa-miR-6848-3p, hsa-miR-6848-5p, hsa-miR-6849-3p, hsa-miR-6850-3p, hsa-miR-6851-3p, hsa-miR-6851-5p, hsa-miR-6852-5p, hsa-miR-6856-5p, hsa-miR-6857-3p, hsa-miR-6859-5p, hsa-miR-6861-5p, hsa-miR-6863, hsa-miR-6864-3p, hsa-miR-6864-5p, hsa-miR-6865-3p, hsa-miR-6866-5p, hsa-miR-6867-3p, hsa-miR-6867-5p, hsa-miR-6870-5p, hsa-miR-6873-3p, hsa-miR-6877-3p, hsa-miR-6878-5p,
hsa-miR-6879-5p, hsa-miR-6881-3p, hsa-miR-6883-5p, hsa-miR-6884-5p, hsa-miR-6887-3p, hsa-miR-6888-5p, hsa-miR-6889-5p, hsa-miR-6890-3p, hsa-miR-6892-3p, hsa-miR-6893-5p, hsa-miR-6895-5p, hsa-miR-7-1-3p, hsa-miR-7-2-3p, hsa-miR-7-5p, hsa-miR-7106-3p, hsa-miR-7106-5p, hsa-miR-7109-3p, hsa-miR-7109-5p, hsa-miR-7110-3p, hsa-miR-7111-3p, hsa-miR-7111-5p, hsa-miR-7112-5p, hsa-miR-7113-3p, hsa-miR-7113-5p, hsa-miR-7151-3p,
hsa-miR-7152-5p, hsa-miR-7155-5p, hsa-miR-7158-3p, hsa-miR-7159-5p, hsa-miR-7160-3p, hsa-miR-7160-5p, hsa-miR-7161-3p, hsa-miR-7162-3p, hsa-miR-744-3p, hsa-miR-744-5p, hsa-miR-760, hsa-miR-761, hsa-miR-762, hsa-miR-764, hsa-miR-765, hsa-miR-766-3p, hsa-miR-767-5p, hsa-miR-769-5p, hsa-miR-7703, hsa-miR-7843-5p, hsa-miR-7851-3p, hsa-miR-7852-3p, hsa-miR-7853-5p, hsa-miR-7854-3p, hsa-miR-7855-5p,
hsa-miR-7975, hsa-miR-7977, hsa-miR-7978, hsa-miR-802, hsa-miR-8052, hsa-miR-8055, hsa-miR-8057, hsa-miR-8063, hsa-miR-8064, hsa-miR-8072, hsa-miR-8081, hsa-miR-8082, hsa-miR-8084, hsa-miR-8085, hsa-miR-8087, hsa-miR-8089, hsa-miR-8485, hsa-miR-873-3p, hsa-miR-873-5p, hsa-miR-875-5p, hsa-miR-876-5p, hsa-miR-877-3p, hsa-miR-887-5p, hsa-miR-888-5p, hsa-miR-889-3p,
hsa-miR-890, hsa-miR-892c-5p, hsa-miR-9-3p, hsa-miR-9-5p, hsa-miR-920, hsa-miR-922, hsa-miR-92a-2-5p, hsa-miR-92a-3p, hsa-miR-92b-3p, hsa-miR-93-5p, hsa-miR-935, hsa-miR-939-3p, hsa-miR-939-5p, hsa-miR-940, hsa-miR-941, hsa-miR-944, hsa-miR-96-5p, hsa-miR-98-3p, hsa-miR-98-5p
